# GGGCUGU

Organism: Homo sapiens
Source: miEAA, miRBase Seed family mature

microRNAs (2):
hsa-miR-4675, hsa-miR-4741
